Factor: PBX1 (PBX homeobox 1) (part 1 of 3)
Species: Homo sapiens
Database: GTRD 20.06
Method: at least one ChIP-seq meta-cluster of the factor in the promoter, -1000 to +100 bp from the transcription start site

Bound genes (8107):
A1BG, A1BG-AS1, A2M, A4GALT, AAAS, AAK1, AAMDC, AAMP, AANAT, AARS1, AARS2, AARSD1, AASDHPPT, AATF, ABALON, ABCA1, ABCA11P, ABCA15P, ABCA5, ABCA7, ABCA9, ABCB8, ABCB9, ABCC1, ABCC8,
ABCD1, ABCD2, ABCD3, ABCE1, ABCF2, ABCG1, ABHD10, ABHD12, ABHD16A, ABHD17B, ABHD2, ABHD3, ABHD4, ABHD8, ABI1, ABI2, ABI3, ABL1, ABLIM1, ABRACL, ABT1, ABTB1, ABTB3, AC002347.1, AC002456.1,
AC003035.2, AC003685.1, AC004449.1, AC004470.1, AC004584.3, AC004771.4, AC004803.1, AC005224.1, AC005342.1, AC005342.2, AC005381.1, AC005394.1, AC005479.2, AC005537.1, AC005540.1, AC005614.1, AC005740.4, AC005757.1, AC005759.1, AC005920.1, AC006026.3, AC006063.1, AC006111.1, AC006441.3, AC006450.1,
AC006483.2, AC006511.4, AC007014.2, AC007036.3, AC007100.1, AC007314.1, AC007463.1, AC007731.3, AC007795.1, AC007881.2, AC007950.2, AC008154.1, AC008154.2, AC008507.2, AC008522.1, AC008543.5, AC008608.2, AC008622.2, AC008652.1, AC008659.1, AC008731.1, AC008734.2, AC008737.3, AC008764.7, AC008799.2,
AC008897.2, AC008940.1, AC009086.2, AC009133.2, AC009133.3, AC009133.4, AC009271.1, AC009495.3, AC009570.1, AC009630.2, AC010198.1, AC010271.2, AC010319.3, AC010325.2, AC010333.3, AC010422.2, AC010487.3, AC010634.1, AC010761.2, AC010761.6, AC010768.2, AC011005.4, AC011445.1, AC011445.2, AC011450.1,
AC011455.1, AC011466.1, AC011468.5, AC011498.1, AC011498.6, AC011611.2, AC011731.1, AC011815.1, AC011840.3, AC012313.9, AC012513.1, AC013394.1, AC013565.3, AC013762.1, AC015712.4, AC015712.7, AC015795.1, AC015802.4, AC015813.1, AC015912.3, AC016168.1, AC016405.2, AC016831.1, AC017015.2, AC017104.1,
AC018541.1, AC018653.3, AC019131.1, AC019211.1, AC019254.1, AC019254.2, AC020558.2, AC020659.2, AC020922.4, AC020978.4, AC021534.1, AC021594.2, AC022007.1, AC022034.4, AC022098.2, AC022098.4, AC022146.2, AC022182.1, AC022182.2, AC022364.1, AC022874.1, AC022916.1, AC023389.1, AC023794.5, AC023908.1,
AC024575.1, AC024619.2, AC025031.4, AC025154.1, AC025370.1, AC025437.3, AC025465.4, AC025754.1, AC025773.1, AC026124.2, AC026191.1, AC026347.1, AC026355.2, AC026355.3, AC026726.1, AC026770.1, AC027644.3, AC034102.6, AC034187.1, AC034238.2, AC040169.3, AC051619.4, AC051619.6, AC055717.2, AC055811.3,
AC063977.6, AC064801.1, AC064805.1, AC064836.3, AC067817.2, AC067852.3, AC067930.1, AC068295.1, AC068724.1, AC068898.1, AC069234.4, AC069503.1, AC073263.2, AC073655.2, AC073842.2, AC074032.1, AC074050.2, AC074135.1, AC074327.1, AC078883.2, AC079171.1, AC079305.1, AC079305.3, AC079447.1, AC079834.2,
AC079988.1, AC080038.2, AC080078.1, AC083880.1, AC084036.1, AC084125.3, AC084291.1, AC087239.1, AC087289.5, AC087292.1, AC087481.3, AC087627.1, AC090115.1, AC090164.2, AC090164.3, AC090340.1, AC090360.1, AC090506.1, AC090559.2, AC090607.5, AC090617.1, AC090948.2, AC091132.2, AC091965.1, AC091979.2,
AC092120.1, AC092265.1, AC092279.1, AC092295.1, AC092422.1, AC092468.1, AC092720.1, AC092944.1, AC093010.2, AC093503.2, AC093512.1, AC093642.1, AC093821.1, AC093904.1, AC093915.1, AC095057.2, AC096920.1, AC097358.2, AC097713.1, AC099343.2, AC099524.1, AC099552.3, AC100778.2, AC100778.3, AC100791.3,
AC100830.2, AC103719.1, AC103724.3, AC104389.5, AC104463.1, AC104564.2, AC105020.1, AC105105.1, AC106028.2, AC107993.1, AC108673.2, AC110058.1, AC110285.5, AC112219.2, AC112236.2, AC112693.3, AC112721.2, AC112907.1, AC112907.3, AC113615.1, AC114489.1, AC116366.1, AC119396.1, AC119424.1, AC122688.2,
AC123595.2, AC125603.1, AC126696.1, AC126768.1, AC126768.2, AC127002.2, AC127024.2, AC127029.2, AC130371.1, AC132872.1, AC133065.1, AC133550.3, AC133634.1, AC133961.1, AC134772.1, AC135050.5, AC135178.4, AC135371.1, AC135782.2, AC135782.3, AC136475.5, AC136475.7, AC137590.2, AC139100.2, AC139149.1,
AC140118.1, AC140658.2, AC142472.1, AC145207.7, AC145285.3, AC145285.6, AC147651.3, AC241644.3, AC243547.2, AC243585.2, AC243960.1, AC243960.3, AC245052.1, AC245884.8, ACAA1, ACAA2, ACACA, ACADM, ACAP1, ACAP2, ACAP3, ACAT1, ACBD3, ACBD5, ACBD7,
ACER2, ACER3, ACKR3, ACLY, ACO2, ACOT13, ACOT8, ACOX1, ACOX3, ACOXL, ACP1, ACRBP, ACSBG1, ACSF2, ACSL1, ACSL3, ACSL5, ACSL6, ACSS1, ACSS2, ACTB, ACTG1, ACTL6A, ACTMAP, ACTN1,
ACTN1-DT, ACTN3, ACTR1B, ACTR2, ACTR8, ACVR1, ACY3, ACYP1, ACYP2, AD000671.3, ADA2, ADAD2, ADAD2-AS1, ADAM10, ADAM15, ADAM29, ADAM33, ADAM6, ADAM9, ADAMTS6, ADAMTS7P4, ADAMTSL4, ADAP1, ADARB2, ADAT2,
ADAT3, ADCK5, ADCY4, ADCY5, ADCY6, ADCY6-DT, ADCY7, ADCY9, ADD1, ADD2, ADD3, ADGRA1, ADGRA2, ADGRB2, ADGRD1, ADGRD2, ADGRF3, ADGRG1, ADGRG5, ADGRG7, ADGRL1-AS1, ADHFE1, ADK, ADM, ADNP,
ADORA2A, ADORA2B, ADPRM, ADRB1, ADRM1, ADTRP, AEBP1, AEBP2, AF001548.1, AF096876.1, AF111167.1, AF111169.1, AF127936.1, AF129075.2, AFF1, AFF3, AFF4, AFF4-DT, AFG2B, AFG3L2, AFMID, AGAP3, AGBL5, AGFG2, AGO2,
AGPAT1, AGPAT3, AGPAT4-IT1, AGRN, AGRP, AGTPBP1, AHCY, AHCYL1, AHCYL2, AIDA, AIG1, AIMP2, AIP, AK2, AK4, AK7, AKAP12, AKAP13, AKAP2, AKAP3, AKAP5, AKAP7, AKAP8, AKAP8L, AKAP9,
AKNA, AKNAD1, AKR1B1, AKR1D1, AKT2, AKTIP, AL008635.1, AL008718.2, AL008721.2, AL020996.1, AL021578.1, AL021878.2, AL022157.1, AL022313.2, AL022324.3, AL022328.3, AL023803.3, AL023881.1, AL024474.2, AL031123.2, AL033384.1, AL034548.1, AL035420.3, AL049541.1, AL049569.1,
AL049597.2, AL049840.5, AL050403.2, AL096677.2, AL096828.2, AL117332.1, AL118558.3, AL121672.1, AL121845.4, AL121944.1, AL132801.1, AL132857.1, AL133268.3, AL133551.1, AL135818.1, AL136181.1, AL136309.4, AL137779.1, AL137802.2, AL137856.1, AL138762.1, AL138831.1, AL138831.2, AL138895.1, AL138966.2,
AL139099.4, AL139384.2, AL139412.1, AL157762.1, AL158071.4, AL158152.2, AL158211.2, AL158832.1, AL158835.2, AL161638.2, AL161729.2, AL161756.1, AL161896.1, AL161937.1, AL162253.1, AL162713.1, AL353708.3, AL353771.1, AL354824.1, AL354892.1, AL354919.2, AL355001.2, AL355075.3, AL355076.2, AL355297.2,
AL355497.2, AL356310.1, AL356441.1, AL356488.2, AL356489.1, AL357033.3, AL357314.1, AL357558.1, AL358472.4, AL359649.1, AL359710.1, AL359711.2, AL360012.1, AL360268.1, AL365295.1, AL365330.1, AL390816.2, AL391704.1, AL391704.2, AL391863.2, AL442638.1, AL445248.1, AL449266.1, AL450267.1, AL450468.1,
AL451085.1, AL512303.1, AL512604.3, AL513122.2, AL513314.1, AL513320.1, AL513324.1, AL583722.3, AL590787.1, AL591848.3, AL592295.4, AL592494.2, AL596094.1, AL627171.1, AL645939.4, AL662844.4, AL663074.1, AL669970.2, AL731577.2, AL844908.2, AL928654.2, ALAD, ALCAM, ALDH1A2, ALDH3A2,
ALDH3B1, ALDH3B2, ALDH5A1, ALDOA, ALG10, ALG10B, ALG11, ALG1L10P, ALG1L2, ALG2, ALK, ALKBH5, ALKBH6, ALKBH7, ALKBH8, ALLC, ALOX5AP, ALPK1, ALYREF, AMBRA1, AMD1, AMER1, AMN1, AMOT, AMOTL1,
AMPD2, AMPD3, AMZ2, AMZ2P1, ANAPC10, ANAPC11, ANAPC15, ANAPC5, ANGEL1, ANGEL2, ANGPTL2, ANK1, ANK2, ANKFN1, ANKHD1, ANKHD1-DT, ANKHD1-EIF4EBP3, ANKMY1, ANKRA2, ANKRD1, ANKRD11, ANKRD12, ANKRD13A, ANKRD13B, ANKRD13D,
ANKRD16, ANKRD17, ANKRD17-DT, ANKRD26, ANKRD26P3, ANKRD27, ANKRD30B, ANKRD35, ANKRD36, ANKRD44, ANKRD46, ANKRD53, ANKRD54, ANKRD62, ANKS1B, ANKS3, ANKZF1, ANLN, ANO1, ANO10, ANO8, ANOS1, ANP32A, ANP32E, ANPEP,
ANTXR2, ANTXRL, ANXA11, ANXA2R, ANXA2R-AS1, ANXA4, ANXA6, ANXA7, ANXA8L1, ANXA9, AOX1, AOX2P, AP000345.2, AP000892.1, AP001046.1, AP001062.2, AP001109.1, AP001178.1, AP001180.2, AP001189.4, AP001189.5, AP001267.2, AP001269.4, AP001412.1, AP001429.1,
AP001432.1, AP001437.1, AP001469.3, AP001619.1, AP001972.2, AP002358.1, AP003119.1, AP003354.2, AP003385.3, AP003419.2, AP003501.1, AP003555.1, AP003559.1, AP003774.1, AP005264.4, AP005273.1, AP005482.2, AP006287.2, AP1B1, AP2A1, AP2B1, AP3D1, AP3M2, AP3S1, AP4B1,
AP4M1, AP5M1, AP5Z1, APBA1, APBA3, APBB1, APBB1IP, APBB2, APH1B, API5, APLF, APMAP, APOBEC3D, APOBEC3F, APOBEC3G, APOBEC3H, APOBR, APOL6, APOLD1, APOM, APOOL, APPL1, APPL2, APRT, APTR,
AQP1, AQR, ARAF, ARAP1, ARAP2, ARAP2-AS1, ARB2A, ARF1, ARF6, ARFGAP2, ARFGEF1-DT, ARHGAP1, ARHGAP11A, ARHGAP11B-DT, ARHGAP19, ARHGAP19-SLIT1, ARHGAP21, ARHGAP25, ARHGAP26, ARHGAP27, ARHGAP30, ARHGAP31, ARHGAP31-AS1, ARHGAP4, ARHGAP40,
ARHGAP42, ARHGAP44, ARHGAP45, ARHGDIB, ARHGEF1, ARHGEF11, ARHGEF12, ARHGEF16, ARHGEF2, ARHGEF2-AS2, ARHGEF3, ARHGEF37, ARHGEF39, ARHGEF40, ARHGEF7, ARHGEF9, ARID1A, ARID1B, ARID2, ARID4A, ARID5A, ARIH1, ARIH2, ARK2N, ARL11,
ARL14EP, ARL16, ARL2BP, ARL4A, ARL4C, ARL5B, ARL5C, ARL6IP5, ARL6IP6, ARMC2, ARMC5, ARMC6, ARMC9, ARMCX1, ARMH1, ARMH4, ARNT2, ARPC2, ARPC4, ARPC4-TTLL3, ARPC5, ARPC5L, ARPP21, ARRB1, ARRDC3,
ARRDC3-AS1, ARRDC4, ARSG, ARSK, ARSL, ARVCF, ASAH1, ASB1, ASB10, ASB18, ASB2, ASCC1, ASCC2, ASF1B, ASH2L, ASIC4, ASIP, ASPH, ASPHD2, ASTN2, ASXL1, ATAD1, ATAD2, ATAD5, ATAT1,
ATF1, ATF5, ATF6, ATF6-DT, ATF7, ATF7-NPFF, ATF7IP, ATG12, ATG16L1, ATG16L2, ATG2A, ATG3, ATG4A, ATG4C, ATG5, ATG9A, ATIC, ATL2, ATN1, ATOSB, ATP10A, ATP11A, ATP13A1, ATP13A3, ATP13A4,
ATP1A3, ATP23, ATP2A1, ATP2A3, ATP2B1, ATP2B2, ATP2B4, ATP2C1, ATP5F1B, ATP5F1C, ATP5F1E, ATP5IF1, ATP5MC2, ATP5ME, ATP5PD, ATP5PF, ATP6AP1, ATP6AP1-DT, ATP6AP2, ATP6V0A2, ATP6V0D1, ATP6V0D1-DT, ATP6V0E2, ATP6V0E2-AS1, ATP6V1D,
ATP6V1E2, ATP6V1G1P5, ATP6V1G2, ATP6V1G2-DDX39B, ATP6V1H, ATP7A, ATP7B, ATP8B3, ATP9B, ATPAF2, ATR, ATXN1, ATXN10, ATXN2, ATXN2L, ATXN7, ATXN7L1, ATXN7L3, ATXN7L3-AS1, ATXN7L3B, AURKAIP1, AUTS2, AVEN, AVL9, AVPI1,
AZGP1P2, AZI2, AZIN1, B3GALT9, B3GAT1, B4GALT1, B4GALT3, B9D2, BAALC, BABAM2, BACH2, BAD, BAG6, BAHCC1, BAHD1, BAIAP2, BAIAP2-DT, BAIAP3, BAMBI, BANF1, BANK1, BAP1, BATF, BATF2, BAZ1A,
BAZ1A-AS1, BAZ1B, BAZ2A, BBOF1, BBS10, BBS12, BBS4, BBX, BCAP31, BCAR3, BCAS3, BCDIN3D-AS1, BCL10, BCL11A, BCL2, BCL2L1, BCL2L1-AS1, BCL2L13, BCL3, BCL6, BCL6B, BCL7C, BCL9, BCL9L, BCOR,
BCR, BCRP3, BCRP7, BCS1L, BDH1, BEGAIN, BEND4, BEX3, BFAR, BGLAP, BHLHE40, BICD2, BICRA, BICRA-AS2, BICRAL, BIK, BIN2, BIN3, BIRC3, BIRC6, BLACAT1, BLM, BLOC1S1, BLOC1S3, BLOC1S4,
BLOC1S5, BLOC1S5-TXNDC5, BLTP1, BLTP2, BLVRB, BMP1, BMP4, BMPR2, BNC2, BNIP1, BNIP3L, BNIP3P11, BNIP3P39, BNIP3P8, BOD1, BOD1L1, BORCS5, BORCS7, BORCS8, BPGM, BPHL, BPI, BRAT1, BRCA1, BRD10,
BRD2, BRD7, BRF1, BRI3BP, BRICD5, BRIP1, BRIX1, BRME1, BROX, BRPF1, BRPF3, BRSK2, BRWD1, BRWD3, BSCL2, BSDC1, BTBD10, BTBD10P1, BTBD19, BTBD3, BTBD6, BTD, BTG1, BTK, BUB1,
BUB1B, BUB3, BUD13, BUD13-DT, BUD23, BUD31, BYSL, BZW1, BZW1-AS1, C10orf143, C10orf88, C11orf21, C11orf24, C11orf91, C12orf42, C12orf43, C12orf57, C12orf60, C12orf75, C12orf76, C14orf93, C15orf61, C15orf62, C16orf54, C16orf95,
C16orf95-DT, C17orf67, C17orf75, C18orf32, C19orf25, C19orf38, C19orf44, C19orf47, C19orf48P, C19orf73, C19orf81, C1GALT1C1, C1orf50, C1orf53, C1orf54, C1orf74, C1QA, C1QTNF6, C21orf58, C22orf39, C22orf46P, C2CD2, C2CD2L, C2CD5, C2orf15,
C2orf42, C2orf48, C2orf68, C2orf72, C2orf76, C2orf92, C3AR1, C3orf18, C3orf38, C3orf86P, C4orf33, C4orf36, C5AR1, C5orf15, C5orf22, C6orf52, C6orf62, C8orf44, C8orf74, C9, C9orf43, C9orf72, C9orf78, C9orf85, CA12,
CAAP1, CAB39, CABIN1, CABLES1, CACHD1, CACNA1A, CACNA1D, CACNA1H, CACNA2D4, CACNB1, CACNB3, CACNB4, CACUL1, CALCB, CALCOCO1, CALCOCO2, CALML4, CALR3, CALU, CAMK1D, CAMK2B, CAMKK1, CAMKMT, CAMSAP2, CAMTA1,
CAMTA2, CAND1, CANX, CAP1, CAP2, CAPG, CAPN14, CAPN5, CAPN7, CAPRIN1, CAPRIN2, CAPS2, CAPSL, CAPSL-DT, CAPZA1, CARD8, CARD9, CARM1, CARMIL1, CARS1, CARS2, CASC2, CASKIN2, CASP3, CASP6,
CASP7, CASP8, CASS4, CASTOR1, CASTOR3P, CAT, CATSPERD, CATSPERE, CATSPERG, CATSPERQ, CBFA2T2, CBFA2T3, CBFB, CBLB, CBLL1, CBLN3, CBX1, CBX2, CBX3, CBX5, CBX8, CC2D1A, CCAR1, CCAR2, CCDC102A,
CCDC107, CCDC12, CCDC121, CCDC13, CCDC137, CCDC138, CCDC14, CCDC146, CCDC159, CCDC162P, CCDC171, CCDC183, CCDC184, CCDC188, CCDC191, CCDC24, CCDC28A, CCDC28A-AS1, CCDC28B, CCDC32, CCDC33, CCDC47, CCDC51, CCDC57, CCDC59,
CCDC61, CCDC69, CCDC74BP1, CCDC77, CCDC82, CCDC85C, CCDC88B, CCDC88C, CCDC91, CCDC97, CCL17, CCL25, CCL3, CCL3L3, CCL4, CCL4L2, CCL5, CCM2, CCN4, CCN5, CCNA2, CCNB2, CCNB3, CCND3, CCNDBP1,
CCNG1, CCNG2, CCNK, CCNL1, CCNL2, CCNQ, CCNT2, CCP110, CCR5AS, CCR7, CCRL2, CCSAP, CCSER2, CCT2, CCT3, CCT4, CCT6A, CCT6B, CCT7, CCZ1B, CD101, CD101-AS1, CD163L1, CD164, CD19,
CD1C, CD22, CD248, CD27-AS1, CD28, CD2AP, CD300C, CD300LB, CD300LF, CD34, CD37, CD38, CD5, CD53, CD55, CD58, CD59, CD6, CD63, CD69, CD72, CD74, CD79A, CD79B, CD81,
CD86, CD8A, CD9, CD93, CD96, CD99, CD99L2, CD99P1, CDC123, CDC14A, CDC14B, CDC16, CDC23, CDC25A, CDC26, CDC27, CDC37, CDC42SE1, CDC42SE2, CDC50B, CDC5L, CDCA2, CDCA3, CDCA4, CDCA7L,
CDH13-AS2, CDH15, CDH17, CDH23, CDH3, CDH4, CDHR3, CDIP1, CDIPT, CDIPTOSP, CDK13, CDK16, CDK19, CDK2AP1, CDK2AP2, CDK4, CDK5, CDK5RAP3, CDK6, CDK6-AS1, CDK7, CDKL1, CDKL3, CDKN1B, CDKN2C,
CDKN2D, CDKN3, CDNF, CDON, CDPF1, CDR2, CDR2-DT, CDS2, CDV3, CDYL, CEACAM1, CEACAM21, CEACAM7, CEBPE, CEBPG, CECR3, CELF1, CEMIP2, CEMP1, CENPA, CENPC, CENPF, CENPN, CENPP, CENPQ,
CENPU, CEP104, CEP112, CEP120, CEP128, CEP131, CEP152, CEP164, CEP170, CEP20, CEP41, CEP44, CEP57, CEP72, CEP76, CEP83, CEP89, CERS4, CERS5, CERS6, CERT1, CES2, CES5A, CFAP157, CFAP184,
CFAP184-OT1, CFAP20, CFAP20DC, CFAP251, CFAP276, CFAP410, CFAP46, CFAP53, CFAP57, CFAP61, CFAP73, CFAP74, CFAP92, CFAP96, CFAP97, CFDP1, CFL1P1, CFLAR, CFLAR-AS1, CGAS, CGGBP1, CGN, CGRRF1, CHAC1, CHAF1A,
CHCHD2, CHCHD3, CHCHD6, CHCHD7, CHD1, CHD1L, CHD2, CHD4, CHD6, CHD7, CHD8, CHD9, CHEK2, CHFR, CHI3L1, CHI3L2, CHIC2, CHILL1, CHLSN, CHML, CHMP3, CHP1, CHPF, CHPF2, CHRNA1,
CHRNA6, CHRNB1, CHRNE, CHST15, CHSY1, CHTF18, CIAO2B, CIC, CIDEB, CIDECP1, CIITA, CIMAP3, CIMIP4, CIMIP5, CIMIP6, CIP2A, CIRBP, CIROZ, CIRSR, CISD1, CISD2, CISH, CIT, CITED2, CKAP2,
CKMT2-AS1, CKS2, CLASP2, CLCC1, CLCN3, CLCN6, CLDN15, CLDN4, CLEC11A, CLEC12A, CLEC17A, CLEC2D, CLEC4A, CLEC4D, CLEC4OP, CLIC1, CLIC4, CLIP2, CLK2, CLK4, CLMB, CLMN, CLN3, CLN8, CLNS1A,
CLP1, CLPB, CLPX, CLSTN3, CLTC, CLU, CLUHP3, CMA1, CMAHP, CMC1, CMC2, CMIP, CMKLR2, CMPK1, CMPK2, CMTM2, CMTM5, CMTM7, CMTR1, CMTR2, CNDP2, CNEP1R1, CNIH2, CNIH3, CNIH4,
CNKSR2, CNNM2, CNNM4, CNOT10, CNOT11, CNOT2, CNOT3, CNOT6L, CNOT7, CNOT8, CNP, CNPY1, CNR2, CNTRL, CNTROB, COA1, COA5, COG3, COG4, COG5, COG8, COL16A1, COL22A1, COL27A1, COL2A1,
COL5A1, COL6A4P1, COL9A2, COLGALT1, COMMD1, COMMD10, COMMD6, COP1, COPA, COPB1, COPB2, COPB2-DT, COPE, COPG2, COPS2, COPS3, COPS4, COPS7A, COPS7B, COPS8, COPS8-DT, COPZ1, COQ10A, COQ10B, COQ4,
COQ5, COQ6, COQ7, COQ7-DT, COQ8B, CORIN, CORO1A, CORO1C, CORO2A, CORO2B, CORO6, CORO7, CORO7-PAM16, COX14, COX17, COX20, COX4I1, COX5A, COX5B, COX6A1, COX6B1, COX6CP15, COX7A2, COX8A, COXFA4,
CPAMD8, CPB2-AS1, CPEB2, CPEB2-DT, CPEB4, CPLX2, CPM, CPNE2, CPNE7, CPNE8, CPPED1, CPSF3, CPSF7, CPT1A, CPT2, CPVL, CPXM1, CR559946.2, CRACDL, CRACR2B, CRADD, CRAMP1, CRAT, CRAT37, CRBN,
CREB1, CREB3, CREB3L1, CREB3L2, CREB3L3, CREB3L4, CREB5, CREBRF, CREG1, CREM, CRIP3, CRIPT, CRIPTO, CRISPLD2, CRK, CRKL, CRLF1, CRLF2, CRLF3, CRMP1, CRNKL1, CROCC, CROCC2, CROCCP2, CROT,
CRTC1, CRTC3, CRY2, CRYBB2P1, CRYGN, CRYL1, CRYZL1, CS, CSAD, CSE1L-DT, CSF1R, CSF2RB, CSF2RBP1, CSK, CSNK1A1, CSNK1G2, CSNK1G3, CSNK2B, CSRP2, CST11, CST3, CST7, CSTF2, CSTF2T, CSTP2,
CT66, CTBP1, CTBP2, CTCF, CTDSP2, CTDSPL, CTDSPL2, CTIF, CTLA4, CTNNA1, CTNNA2, CTNNB1, CTNNBIP1, CTNNBL1, CTNS, CTPS1, CTR9, CTSA, CTSB, CTSE, CTSG, CTSH, CTSS, CTSZ, CTTNBP2NL,
CUEDC1, CUEDC2, CUL1, CUL4A, CUL4B, CUZD1, CWC25, CWC27, CXCR1, CXCR3, CXCR4, CXorf58, CXXC5, CYB561, CYB561A3, CYB561D1, CYB561D2, CYB5A, CYB5B, CYB5D2, CYB5R3, CYB5R5, CYBA, CYBC1, CYC1,
CYCS, CYFIP2, CYGB, CYLD, CYP2R1, CYP39A1, CYP46A1, CYP4F36P, CYP4V2, CYP51A1-AS1, CYRIA, CYRIB, CYSRT1, CYTH1, CYTH2, CYTH3, CYTH4, CYTIP, CYTOR, DAB1, DAB2, DAB2IP, DACT1, DAD1, DAG1,
DAGLB, DANCR, DAP, DAPK3, DAPL1, DAPP1, DARS1, DARS1-AS1, DAZAP1, DAZAP2, DBF4B, DBH, DBI, DBIL5P, DBN1, DBNDD1, DBNL, DBT, DCAF11, DCAF12, DCAF15, DCAF4, DCAF5, DCAF7, DCAKD,
DCANP1, DCK, DCLRE1A, DCLRE1B, DCP1A, DCP1B, DCPH1, DCTD, DCTN1, DCTN3, DCTN4, DCTN5, DCUN1D1, DCUN1D4, DCUN1D5, DDA1, DDB1, DDB2, DDIT3, DDIT4, DDN, DDN-AS1, DDO, DDR1, DDX11,
DDX11-AS1, DDX18, DDX19B, DDX20, DDX23, DDX31, DDX39A, DDX3X, DDX41, DDX46, DDX49, DDX54, DDX60, DEAF1, DEDD, DEF8, DEFB130C, DEFB130D, DEK, DENND11, DENND1B, DENND1C, DENND2A, DENND2B, DENND2C,
DENND2D, DENND3, DENND3-AS1, DENND4A, DENND4B, DENND5A, DENND5B-AS1, DENND6B, DEPDC4, DEPDC5, DEPP1, DEPTOR, DERL2, DESI1, DFFB, DGAT1, DGAT2L6, DGCR2, DGKA, DGKD, DGKE, DGKG, DGKH, DGKZ, DGUOK-AS1,
DHCR7, DHCR7-DT, DHDDS, DHFR2, DHODH, DHRS3, DHRS4, DHRS4-AS1, DHRS4L1, DHRS4L2, DHRS7, DHRS7B, DHRS9, DHTKD1, DHX35, DHX38, DIABLO, DIAPH1, DIAPH2, DIAPH3, DICER1, DIDO1, DIMT1P1, DIP2A, DIPK1A,
DIPK2A, DIS3, DIS3L, DIS3L-AS1, DIS3L2, DISC1, DIXDC1, DLD, DLEC1, DLEU2, DLG2, DLG4, DLG5, DLGAP2, DLGAP4, DLGAP4-AS1, DLGAP5, DLL1, DLL4, DLST, DMWD, DMXL1, DNAAF1, DNAAF3, DNAAF8,
DNAH14, DNAH17, DNAH7, DNAI1, DNAI2, DNAI7, DNAJB1, DNAJB12, DNAJB2, DNAJB4, DNAJB5, DNAJB5-DT, DNAJB6, DNAJB9, DNAJC1, DNAJC10, DNAJC11, DNAJC14, DNAJC17, DNAJC19, DNAJC2, DNAJC21, DNAJC25, DNAJC25-GNG10, DNAJC27,
DNAJC27-AS1, DNAJC3, DNAJC3-DT, DNAJC30, DNAJC4, DNAJC5, DNAJC5B, DNAJC7, DNAL1, DNAL4, DNASE2, DNM2, DNMT1, DNMT3B, DNTT, DNTTIP2, DOC2A, DOCK10, DOCK11, DOCK2, DOCK6, DOCK7, DOCK7-DT, DOCK8, DOCK9,
DOHH, DOK2, DOK3, DOLK, DOP1A, DORIP1, DPAGT1, DPEP1, DPF1, DPF2, DPF3, DPH1, DPH3, DPH5, DPH5-DT, DPM2, DPP3, DPP8, DPP9, DPY19L3, DPY19L3-DT, DPY30, DPYSL2, DR1, DRAM2,
DRC10, DRC11L, DRC12, DRC3, DRC8, DRC9, DROSHA, DSCAM-AS1, DSE, DTD1, DTWD1, DTX1, DTX4, DUSP10, DUSP12, DUSP16, DUSP22, DUSP28, DUSP6, DUSP7, DUX4L26, DYM, DYM-AS1, DYNC1LI1, DYNC2I1,
DYNC2I2, DYNLRB1, DYNLT2, DYRK1A, DYRK1B, DYSF, DZANK1, DZIP3, E2F2, E2F3, E2F4, E2F5, E2F7, E4F1, EAPP, EARS2, EBF1, EBLN3P, EBNA1BP2, EBP, ECE1, ECH1, ECHDC1, ECI2, ECI2-DT,
ECM1, ECM2, EDEM1, EDEM3, EDF1, EDRF1, EDRF1-DT, EEA1, EED, EEF1A1, EEF1A1P23, EEF1AKMT1, EEF1AKMT2, EEF1AKMT3, EEF1B2, EEF1D, EEF1G, EEFSEC, EEIG2, EFCAB11, EFCAB5, EFEMP2, EFHB, EFHC2, EFL1,
EFNA3, EFNA5, EFNB2, EFTUD2, EGFLAM-AS2, EGFLAM-AS5, EGLN2, EGLN3, EGR1, EGR2, EHBP1, EHBP1L1, EHD1, EHD3, EIF1, EIF1AD, EIF1B, EIF2A, EIF2AK1, EIF2AK3, EIF2AK3-DT, EIF2AK4, EIF2B1, EIF2B2, EIF2B3,
EIF2B4, EIF2B5, EIF2S1, EIF2S2, EIF3D, EIF3F, EIF3K, EIF4A1, EIF4A2, EIF4A3, EIF4B, EIF4E1B, EIF4E2, EIF4E3, EIF4EBP2, EIF4EBP3, EIF4ENIF1, EIF4G2, EIF4G3, EIF5, EIF5A, EIPR1, ELAC2, ELAPOR1, ELAVL1,
ELF1, ELF3, ELF4, ELK1, ELK3, ELK4, ELL, ELL3, ELMO1, ELMO2, ELN, ELOVL1, ELOVL2-AS1, ELOVL6, ELP2, ELP3, EMB, EMC1, EMC1-AS1, EMC3, EMC7, EMC8, EMC9, EME1, EMG1,
EMG1-1, EMILIN2, EML2, EML3, EML4, EML6, EMP1, EMP3, EMX1, ENC1, ENKD1, ENKUR, ENO1, ENO1-AS1, ENOPH1, ENOX1, ENPP2, ENPP3, ENPP5, ENSA, ENSG00000064489, ENSG00000093100, ENSG00000111780, ENSG00000116957, ENSG00000119812,
ENSG00000122043, ENSG00000130703, ENSG00000133961, ENSG00000141858, ENSG00000141979, ENSG00000142539, ENSG00000145391, ENSG00000145979, ENSG00000146147, ENSG00000149557, ENSG00000151327, ENSG00000152926, ENSG00000158169, ENSG00000159216, ENSG00000164053, ENSG00000166272, ENSG00000166848, ENSG00000168852, ENSG00000169093, ENSG00000170688, ENSG00000171570, ENSG00000175170, ENSG00000175779, ENSG00000176124, ENSG00000176659,
ENSG00000176700, ENSG00000176882, ENSG00000177337, ENSG00000177738, ENSG00000179082, ENSG00000179141, ENSG00000181222, ENSG00000182109, ENSG00000182621, ENSG00000186184, ENSG00000186301, ENSG00000186369, ENSG00000186493, ENSG00000186854, ENSG00000188002, ENSG00000188185, ENSG00000196295, ENSG00000196605, ENSG00000196741, ENSG00000196826, ENSG00000196951, ENSG00000197536, ENSG00000197794, ENSG00000197912, ENSG00000197943,
ENSG00000198923, ENSG00000199883, ENSG00000202360, ENSG00000203497, ENSG00000203709, ENSG00000203761, ENSG00000203804, ENSG00000204003, ENSG00000205018, ENSG00000205414, ENSG00000206145, ENSG00000206828, ENSG00000211643, ENSG00000211676, ENSG00000213016, ENSG00000213160, ENSG00000213297, ENSG00000213888, ENSG00000213904, ENSG00000214145, ENSG00000214189, ENSG00000214264, ENSG00000214369, ENSG00000214534, ENSG00000214546,
ENSG00000214559, ENSG00000214593, ENSG00000214796, ENSG00000214826, ENSG00000214900, ENSG00000215023, ENSG00000215146, ENSG00000215296, ENSG00000215483, ENSG00000215720, ENSG00000215878, ENSG00000215881, ENSG00000216331, ENSG00000216775, ENSG00000217447, ENSG00000217746, ENSG00000217801, ENSG00000218596, ENSG00000219487, ENSG00000220256, ENSG00000220412, ENSG00000220804, ENSG00000223282, ENSG00000223401, ENSG00000223403,
ENSG00000223475, ENSG00000223488, ENSG00000223635, ENSG00000223653, ENSG00000223669, ENSG00000223725, ENSG00000223734, ENSG00000223745, ENSG00000223797, ENSG00000224032, ENSG00000224043, ENSG00000224086, ENSG00000224093, ENSG00000224187, ENSG00000224238, ENSG00000224311, ENSG00000224505, ENSG00000224565, ENSG00000224616, ENSG00000224666, ENSG00000224671, ENSG00000224758, ENSG00000224786, ENSG00000224897, ENSG00000224963,
ENSG00000224988, ENSG00000225063, ENSG00000225098, ENSG00000225205, ENSG00000225365, ENSG00000225386, ENSG00000225446, ENSG00000225511, ENSG00000225779, ENSG00000225806, ENSG00000225969, ENSG00000225978, ENSG00000226149, ENSG00000226390, ENSG00000226405, ENSG00000226419, ENSG00000226515, ENSG00000226659, ENSG00000226942, ENSG00000227004, ENSG00000227028, ENSG00000227036, ENSG00000227038, ENSG00000227160, ENSG00000227201,
ENSG00000227398, ENSG00000227508, ENSG00000227540, ENSG00000227671, ENSG00000227702, ENSG00000227706, ENSG00000227710, ENSG00000227755, ENSG00000227925, ENSG00000227946, ENSG00000228007, ENSG00000228143, ENSG00000228154, ENSG00000228161, ENSG00000228175, ENSG00000228242, ENSG00000228327, ENSG00000228404, ENSG00000228543, ENSG00000228624, ENSG00000228903, ENSG00000228956, ENSG00000229140, ENSG00000229228, ENSG00000229282,
ENSG00000229388, ENSG00000229539, ENSG00000229559, ENSG00000229582, ENSG00000229758, ENSG00000229766, ENSG00000229862, ENSG00000229989, ENSG00000230061, ENSG00000230138, ENSG00000230140, ENSG00000230155, ENSG00000230165, ENSG00000230185, ENSG00000230290, ENSG00000230310, ENSG00000230313, ENSG00000230400, ENSG00000230438, ENSG00000230530, ENSG00000230555, ENSG00000230570, ENSG00000230658, ENSG00000230731, ENSG00000231304,
ENSG00000231392, ENSG00000231398, ENSG00000231417, ENSG00000231467, ENSG00000231529, ENSG00000231533, ENSG00000231544, ENSG00000231793, ENSG00000231906, ENSG00000232098, ENSG00000232104, ENSG00000232117, ENSG00000232200, ENSG00000232298, ENSG00000232354, ENSG00000232412, ENSG00000232912, ENSG00000232963, ENSG00000233058, ENSG00000233246, ENSG00000233410, ENSG00000233456, ENSG00000233483, ENSG00000233487, ENSG00000233529,
ENSG00000233547, ENSG00000233639, ENSG00000233672, ENSG00000233695, ENSG00000233720, ENSG00000233797, ENSG00000233937, ENSG00000233975, ENSG00000234076, ENSG00000234174, ENSG00000234262, ENSG00000234397, ENSG00000234406, ENSG00000234568, ENSG00000235042, ENSG00000235058, ENSG00000235128, ENSG00000235151, ENSG00000235361, ENSG00000235363, ENSG00000235513, ENSG00000235595, ENSG00000235790, ENSG00000235888, ENSG00000235910,
ENSG00000235944, ENSG00000235988, ENSG00000236008, ENSG00000236021, ENSG00000236107, ENSG00000236269, ENSG00000236278, ENSG00000236307, ENSG00000236514, ENSG00000236591, ENSG00000236617, ENSG00000236658, ENSG00000236834, ENSG00000236908, ENSG00000237054, ENSG00000237092, ENSG00000237298, ENSG00000237352, ENSG00000237436, ENSG00000237499, ENSG00000237557, ENSG00000237691, ENSG00000237753, ENSG00000237945, ENSG00000237947,
ENSG00000238018, ENSG00000238045, ENSG00000238287, ENSG00000239293, ENSG00000239332, ENSG00000239528, ENSG00000239569, ENSG00000239969, ENSG00000240050, ENSG00000240063, ENSG00000240163, ENSG00000240535, ENSG00000241641, ENSG00000242337, ENSG00000242444, ENSG00000242797, ENSG00000243016, ENSG00000243044, ENSG00000243295, ENSG00000243696, ENSG00000244301, ENSG00000244510, ENSG00000244513, ENSG00000244573, ENSG00000245322,
ENSG00000245552, ENSG00000245694, ENSG00000245904, ENSG00000245910, ENSG00000245958, ENSG00000246203, ENSG00000246263, ENSG00000246283, ENSG00000246889, ENSG00000246898, ENSG00000246982, ENSG00000247049, ENSG00000247199, ENSG00000248092, ENSG00000248101, ENSG00000248121, ENSG00000248347, ENSG00000248503, ENSG00000248682, ENSG00000248751, ENSG00000248993, ENSG00000248996, ENSG00000249096, ENSG00000249189, ENSG00000249240,
ENSG00000249372, ENSG00000249494, ENSG00000249572, ENSG00000249881, ENSG00000249996, ENSG00000250061, ENSG00000250264, ENSG00000250362, ENSG00000250400, ENSG00000250403, ENSG00000250523, ENSG00000250564, ENSG00000250711, ENSG00000250848, ENSG00000251001, ENSG00000251003, ENSG00000251079, ENSG00000251161, ENSG00000251171, ENSG00000251279, ENSG00000251301, ENSG00000251317, ENSG00000251396, ENSG00000251405, ENSG00000251431
